dexamethasone
Homo sapiens, Probes & Drugs

Targets (5):
- NR3C1 (nuclear receptor subfamily 3 group C member 1): biochemical pActivity 8.68
- NR3C2 (nuclear receptor subfamily 3 group C member 2): biochemical pActivity 8.14
- PLA2G1B (phospholipase A2 group IB): biochemical pActivity 6.21
- PLA2G5 (phospholipase A2 group V): biochemical pActivity 6.21
- PTGS2 (prostaglandin-endoperoxide synthase 2): biochemical pActivity 6.89
